Organism: Homo sapiens
Source: Harmonizome dataset PFOCR Pathway Figure Associations 2024
Set type: pathway
Association: protein-pathway associations extracted from figures in published literature
Measurement: association by literature curation

Genes (7):
APC, CER1, NLK, PROC, RHOA, ROCK2, SMAD4

Set: PMC2657775__F6
Enrichment of Wnt signaling pathway (Pathway Figure Optical Character Recognition, )
Study: PMC2657775
Link: https://pfocr.wikipathways.org/figures/PMC2657775__F6.html
